Relations of Homo sapiens SENP8 in MSigDB transcription factor motif sets, through Pathway Commons

SENP8 has its expression controlled by GATA1; SP1.